Brucella anthropi ATCC 49188: curated Gene Ontology annotations
Source: UniProt-GOA
Evidence codes: EXP inferred from experiment; IDA direct assay; ISS sequence or structural similarity

4-hydroxyproline epimerase activity (molecular function, GO:0047580)
- Oant_0439 (4-hydroxyproline 2-epimerase 1): enables, EXP PMID:24980702
- Oant_1111 (4-hydroxyproline 2-epimerase 2): enables, IDA PMID:24980702

carboxylic ester hydrolase activity (molecular function, GO:0052689)
- Oant_2987 (Deacetylase Oant_2987): enables, IDA PMID:23214420

glycerol kinase activity (molecular function, GO:0004370)
- glpK (Glycerol kinase): enables, ISS

protein homodimerization activity (molecular function, GO:0042803)
- hemF (Oxygen-dependent coproporphyrinogen-III oxidase): enables, ISS

glycerol metabolic process (biological process, GO:0006071)
- glpK: involved in, ISS
